Organism: Homo sapiens
Source: Harmonizome dataset Reactome Pathways 2014
Set type: pathway

Genes (72):
- H2BC21 (H2B clustered histone 21)
- POLR1G (RNA polymerase I subunit G)
- TTF1 (transcription termination factor 1)
- DNMT3B (DNA methyltransferase 3 beta)
- H2AX (H2A.X variant histone)
- SMARCA5 (SNF2 related chromatin remodeling ATPase 5)
- H2BC12L (H2B clustered histone 12 like)
- POLR1C (RNA polymerase I and III subunit C)
- H2BC9 (H2B clustered histone 9)
- TAF1A (TATA-box binding protein associated factor, RNA polymerase I subunit A)
- SIN3A (SIN3 transcription regulator family member A)
- H2AC7 (H2A clustered histone 7)
- H2BC1 (H2B clustered histone 1)
- POLR1B (RNA polymerase I subunit B)
- H2BC4 (H2B clustered histone 4)
- BAZ2A (bromodomain adjacent to zinc finger domain 2A)
- SAP30 (Sin3A associated protein 30)
- H2AB1 (H2A.B variant histone 1)
- H2BC5 (H2B clustered histone 5)
- H3C1 (H3 clustered histone 1)
- ERCC3 (ERCC excision repair 3, TFIIH core complex helicase subunit)
- POLR2F (RNA polymerase II, I and III subunit F)
- H2BC3 (H2B clustered histone 3)
- DNMT1 (DNA methyltransferase 1)
- UBTF (upstream binding transcription factor)
- H3-3A (H3.3 histone A)
- POLR1A (RNA polymerase I subunit A)
- H2AZ1 (H2A.Z variant histone 1)
- SAP18 (Sin3A associated protein 18)
- POLR2K (RNA polymerase II, I and III subunit K)
- POLR2L (RNA polymerase II, I and III subunit L)
- ARID4B (AT-rich interaction domain 4B)
- GTF2H2 (general transcription factor IIH subunit 2)
- POLR1E (RNA polymerase I subunit E)
- TAF1C (TATA-box binding protein associated factor, RNA polymerase I subunit C)
- H2BC17 (H2B clustered histone 17)
- H2BC11 (H2B clustered histone 11)
- TAF1B (TATA-box binding protein associated factor, RNA polymerase I subunit B)
- MBD2 (methyl-CpG binding domain protein 2)
- SAP30L (SAP30 like)
- GTF2H1 (general transcription factor IIH subunit 1)
- H3C15 (H3 clustered histone 15)
- SAP30BP (SAP30 binding protein)
- H2AC6 (H2A clustered histone 6)
- H2BC14 (H2B clustered histone 14)
- H2BC13 (H2B clustered histone 13)
- H2AC18 (H2A clustered histone 18)
- POLR1H (RNA polymerase I subunit H)
- H2AC14 (H2A clustered histone 14)
- POLR2E (RNA polymerase II, I and III subunit E)
- H2AC20 (H2A clustered histone 20)
- POLR1D (RNA polymerase I and III subunit D)
- GTF2H4 (general transcription factor IIH subunit 4)
- H2BC26 (H2B clustered histone 26)
- H2BC12 (H2B clustered histone 12)
- GTF2H3 (general transcription factor IIH subunit 3)
- SUDS3 (SIN3A corepressor complex component SDS3)
- SAP130 (Sin3A associated protein 130)
- H2AC4 (H2A clustered histone 4)
- CDK7 (cyclin dependent kinase 7)
- POLR2H (RNA polymerase II, I and III subunit H)
- CCNH (cyclin H)
- H2BC15 (H2B clustered histone 15)
- MNAT1 (MNAT1 component of CDK activating kinase)
- TAF1D (TATA-box binding protein associated factor, RNA polymerase I subunit D)
- POLR1F (RNA polymerase I subunit F)
- SIN3B (SIN3 transcription regulator family member B)
- H4C1 (H4 clustered histone 1)
- HDAC2 (histone deacetylase 2)
- HDAC1 (histone deacetylase 1)
- TBP (TATA-box binding protein)
- ERCC2 (ERCC excision repair 2, TFIIH core complex helicase subunit)

Gene list: NoRC negatively regulates rRNA expression
Link: http://www.reactome.org/PathwayBrowser/#/R-HSA-427413
